Organism: Homo sapiens
Source: Alliance of Genome Resources disease annotations
Evidence codes: IAGP association of genotype and phenotype

Associated genes (1):
- SLC32A1 (solute carrier family 32 member 1): implicated, IAGP

Disease: developmental and epileptic encephalopathy 114
A developmental and epileptic encephalopathy that is characterized by moderately to severely impaired intellectual development, onset of epilepsy within the first 18 months of life, and a choreiform, dystonic, or dyskinetic movement disorder and that has material basis in heterozygous mutation in the SLC32A1 gene on chromosome 20q11.
Identifier: DOID:0051086
Synonyms: DEE114
Parent terms: is a autosomal dominant disease; is a developmental and epileptic encephalopathy
